Organism: Mus musculus
Source: Alliance of Genome Resources curated wild-type expression
Aspect: anatomical structure

Genes expressed here (5):
- Barhl1 (BarH like homeobox 1): (TS24, knock-in reporter) PMID:15044550; (TS19, knock-in reporter) PMID:15044550; 1 more
- Chd7 (chromodomain helicase DNA binding protein 7): (TS20, RNA in situ) PMID:30277262
- Chd8 (chromodomain helicase DNA binding protein 8): (TS20, RNA in situ) PMID:30277262
- Fkbp3 (FK506 binding protein 3): (TS23, RNA in situ) PMID:15908283
- Wls (wntless WNT ligand secretion mediator): (TS21, immunohistochemistry) PMID:25209290; (TS23, RNA in situ) PMID:25209290; 4 more

Structure: lower rhombic lip
Identifier: EMAPA:36674
Parent terms: part of rhombic lip
